Organism: Mus musculus
Source: Gene Ontology annotations
Aspect: biological process
Evidence codes: IMP mutant phenotype

Genes annotated directly (1):
- Acadl (acyl-Coenzyme A dehydrogenase, long-chain): involved in, IMP PMID:9861014

GO term: carnitine catabolic process
The chemical reactions and pathways resulting in the breakdown of carnitine (hydroxy-trimethyl aminobutyric acid), a compound that participates in the transfer of acyl groups across the inner mitochondrial membrane.
Identifier: GO:0042413
Synonyms: carnitine breakdown; carnitine catabolism; carnitine degradation; vitamin Bt catabolic process; vitamin Bt catabolism
Parent terms: is a amino-acid betaine catabolic process; is a carnitine metabolic process
